Set: regulation of secretion by cell (GO:1903530)
Species: Caenorhabditis elegans
Database: WormEnrichr library GO Biological Process AutoRIF
Set type: genes linked to the term through PubMed papers that mention both

Genes (58):
skn-1, nhr-25, ulp-1, ptrn-1, akt-1, htp-3, ssu-1, sqt-3, unc-3, egl-45, alkb-8, pdr-1, rho-1, sup-26, clec-160, sgk-1, lig-4, dpy-17, ins-22, mes-1, nhr-1, lin-3, col-121, ceh-18, mec-4,
dpy-31, unc-13, daf-7, dlk-1, dop-1, smo-1, catp-6, lag-2, msra-1, act-2, idhg-1, glh-1, glo-3, sgo-1, hus-1, anmt-1, ptl-1, acr-16, nprl-2, egl-43, dat-1, smc-3, hda-6, gld-1, daf-16,
ifg-1, nhr-67, nab-1, daf-2, efa-6, djr-1.1, ogt-1, hlh-30
